GO term: farnesyl diphosphate kinase activity
Species: Homo sapiens
Database: Gene Ontology annotations
Description: Catalysis of the reaction: 2-trans,6-trans-farnesyl diphosphate + ATP = 2-trans,6-trans-farnesyl triphosphate + ADP.
Identifier: GO:0047887
Synonyms: farnesyl-diphosphate kinase activity
Parent terms: is a kinase activity; is a phosphotransferase activity, phosphate group as acceptor
Aspect: molecular function
Evidence codes: IDA direct assay; IEA electronic annotation

Genes annotated directly (1):
- NME1 (NME/NM23 nucleoside diphosphate kinase 1): enables, IDA PMID:10952986; IEA
